protein complex assembly (GO:0006461)
Caenorhabditis elegans, WormEnrichr library GO Biological Process AutoRIF

Set type: genes linked to the term through PubMed papers that mention both

Genes (141):
- acdh-12 (Very long-chain specific acyl-CoA dehydrogenase, mitochondrial)
- ain-1 (ALG-1 INteracting protein)
- arf-6 (ADP-ribosylation factor 6)
- atf-6 (Transcription factor atf-6 homolog)
- atg-9 (Autophagy-related protein 9)
- athp-2 (Bromodomain adjacent to zinc finger domain protein 1A)
- atn-1 (Alpha-actinin, sarcomeric)
- atx-2 (Ataxin-2 homolog;Sm domain-containing protein)
- bub-1 (Mitotic checkpoint serine/threonine-protein kinase bub-1)
- cbd-1 (Chitin-binding domain protein cbd-1)
- cdc-42 (Cell division control protein 42 homolog)
- cdk-1 (Cyclin-dependent kinase 1)
- ceh-18 (Homeobox protein ceh-18;POU domain protein)
- chs-1 (Chitin synthase chs-1)
- coh-3 (Rad21/Rec8-like protein C-terminal eukaryotic domain-containing protein)
- cya-2 (Cyclin-like domain-containing protein)
- cyb-3 (G2/mitotic-specific cyclin-B3)
- daf-16 (Forkhead box protein O)
- daf-4 (Cell surface receptor daf-4;Serine/threonine-protein kinase receptor;receptor protein serine/threonine kinase)
- dhc-1 (Dynein heavy chain, cytoplasmic)
- dlg-1 (Disks large homolog 1)
- dma-1 (LRRCT domain-containing protein)
- dog-1 (Helicase ATP-binding domain-containing protein)
- dyf-1 (Tetratricopeptide repeat protein 30 homolog)
- dyf-11 (TRAF3-interacting protein 1)
- dyf-19 (Fas-binding factor 1 C-terminal domain-containing protein)
- egg-1 (LDL receptor repeat-containing protein egg-1)
- egl-15 (Myoblast growth factor receptor egl-15;receptor protein-tyrosine kinase)
- ehs-1 (Eps15 (endocytosis protein) Homologous Sequence)
- eif-3.K (Eukaryotic translation initiation factor 3 subunit K)
- eif-3.L (Eukaryotic translation initiation factor 3 subunit L)
- epg-7 (Autophagy-related protein 11 C-terminal domain-containing protein)
- fbf-1 (Fem-3 mRNA-binding factor 1)
- fem-1 (Sex-determining protein fem-1)
- fem-2 (Protein phosphatase fem-2)
- fem-3 (Sex-determination protein fem-3)
- fox-1 (Sex determination protein fox-1)
- gck-1 (Germinal center kinase 1;non-specific serine/threonine protein kinase)
- gei-17 (E3 SUMO-protein ligase gei-17)
- gld-2 (Poly(A) RNA polymerase gld-2;polynucleotide adenylyltransferase)
- hal-3 (uncharacterized protein)
- ham-2 (Zinc finger protein ham-2)
- ham-3 (SWI/SNF chromatin-remodeling accessory subunit 1)
- him-3 (HORMA domain-containing protein)
- hpo-30 (Clc-like protein)
- hsf-1 (Heat shock transcription factor hsf-1)
- htp-1 (HORMA domain-containing protein)
- htp-3 (HORMA domain-containing protein)
- klp-18 (Kinesin motor domain-containing protein)
- klp-19 (Kinesin-like protein klp-19)
- klp-7 (Kinesin-like protein)
- kri-1 (FERM domain-containing protein)
- let-23 (Receptor tyrosine-protein kinase let-23;receptor protein-tyrosine kinase)
- let-711 (CCR4-NOT transcription complex subunit let-711)
- lgg-1 (Protein lgg-1)
- lig-4 (DNA ligase IV)
- lin-3 (EGF-like domain-containing protein;Protein lin-3)
- lin-35 (Retinoblastoma-like protein homolog lin-35)
- lin-41 (Protein lin-41)
- lmn-1 (Lamin-1)
- mbk-2 (Dual specificity tyrosine-phosphorylation-regulated kinase mbk-2)
- mdf-1 (uncharacterized protein)
- mec-10 (Degenerin mec-10)
- mec-2 (Band 7 domain-containing protein;Mechanosensory protein 2)
- mec-4 (Degenerin mec-4)
- mec-6 (Mechanosensory abnormality protein 6)
- meg-1 (Protein meg-1)
- mel-28 (Protein mel-28)
- mesp-1 (MEiotic SPindle)
- mex-5 (Zinc finger protein mex-5)
- mif-3 (MIF-like protein mif-3)
- mrck-1 (Serine/threonine-protein kinase mrck-1;non-specific serine/threonine protein kinase)
- mus-101 (BRCT domain-containing protein)
- mut-16 (MUTator)
- noca-1 (Non-centrosomal microtubule array protein 1)
- nuaf-1 (putative complex I intermediate-associated protein 30, mitochondrial)
- nuaf-3 (NADH dehydrogenase)
- nurf-1 (Bromo domain-containing protein;Bromodomain-containing protein;DDT domain-containing protein;Nucleosome-remodeling factor subunit NURF301;Nucleosome-remodeling factor subunit NURF301-like)
- oma-1 (CCCH-type zinc finger protein oma-1)
- oma-2 (CCCH-type zinc finger protein oma-2)
- oxa-1 (Membrane insertase YidC/Oxa/ALB C-terminal domain-containing protein)
- par-6 (Partitioning defective protein 6)
- pat-10 (EF-hand domain-containing protein)
- pat-3 (Integrin beta pat-3)
- pat-4 (Integrin-linked protein kinase homolog pat-4)
- pat-6 (Paralyzed arrest at two-fold protein 6)
- pek-1 (Eukaryotic translation initiation factor 2-alpha kinase pek-1)
- perm-2 (uncharacterized protein)
- perm-4 (PERMeable eggshell)
- pgl-3 (Guanyl-specific ribonuclease pgl-3)
- pkc-3 (Protein kinase C-like 3)
- plk-1 (Serine/threonine-protein kinase plk-1)
- plk-2 (Serine/threonine-protein kinase plk-2)
- poml-1 (PON (paraoxonase) and MEC-6 Like)
- ptrn-1 (Patronin (microtubule-binding protein) homolog)
- rec-8 (Meiotic recombination protein rec-8)
- rfs-1 (RAD51-like protein 1)
- rme-1 (Dynamin-type G domain-containing protein)
- rrf-1 (RNA-directed RNA polymerase)
- rsa-1 (Serine/threonine-protein phosphatase 2A regulatory subunit rsa-1)
- rsa-2 (Regulator of spindle assembly protein 2)
- sao-1 (GYF domain-containing protein;Suppressor of aph-1)
- sas-5 (Spindle assembly abnormal protein 5)
- sas-6 (Spindle assembly abnormal protein 6)
- sem-4 (Spalt-like protein sem-4)
- sep-1 (Separin homolog sep-1)
- sfa-1 (Branchpoint-bridging protein)
- sft-1 (SURF1-like protein)
- skn-1 (BZIP domain-containing protein;Protein skinhead-1)
- sma-5 (Mitogen-activated protein kinase sma-5;Protein kinase domain-containing protein)
- sma-6 (Serine/threonine-protein kinase receptor sma-6)
- smo-1 (Small ubiquitin-related modifier)
- snx-3 (Sorting nexin-3)
- spd-2 (Spindle-defective protein 2)
- spd-3 (Spindle defective protein 3)
- spd-5 (Spindle-defective protein 5)
- spn-4 (RRM domain-containing protein)
- sqst-1 (ZZ-type domain-containing protein)
- sun-1 (Sun domain-containing protein 1)
- sup-12 (RRM domain-containing protein)
- swsn-2.2 (SWI/SNF chromatin-remodeling accessory subunit 2)
- swsn-4 (SWI/SNF chromatin remodeling complex core catalytic subunit swsn-4)
- syp-3 (Synaptonemal complex protein 3)
- tgn-38 (Trans-Golgi network integral membrane protein 2)
- tiam-1 (DH domain-containing protein)
- toca-1 (Transducer of Cdc42-dependent actin assembly protein 1 homolog)
- toca-2 (Transducer of Cdc42-dependent actin assembly protein 2 homolog)
- tpxl-1 (TPX2 domain-containing protein)
- ulp-1 (Sentrin-specific protease)
- unc-112 (Protein unc-112)
- unc-116 (Kinesin heavy chain)
- unc-27 (Troponin I 2)
- unc-95 (LIM domain-containing protein unc-95)
- unc-97 (LIM domain-containing protein unc-97)
- unc-98 (Zinc finger protein unc-98)
- wago-4 (Argonaute protein wago-4)
- wdr-46 (WD repeat-containing protein 46)
- wve-1 (WH2 domain-containing protein;Wiskott-Aldrich syndrome protein family member)
- xbp-1 (X-box-binding protein 1)
- zen-4 (Kinesin-like protein)
- zyg-1 (putative serine/threonine-protein kinase zyg-1)
